Organism: Homo sapiens
Source: Harmonizome dataset GWASdb SNP-Disease Associations (part 1 of 2)
Set type: disease
Association: gene-disease associations by manual GWAS curation
Measurement: genetic association by data aggregation from genome-wide association and other genetic association studies

Genes (5040):
FADS1, CDH13, APOC1, GCKR, MYRF, UGT1A10, HLA-DRA, CETP, FADS2, TMEM258, G6PC2, HNF1A, UGT1A3, APOB, LIPC, BCHE, LDLR, FEN1, UGT1A6, UGT1A7, HLA-DQB1, TOMM40, UGT1A8, CELSR2, TSBP1,
INS, MROH2A, MTNR1B, FTO, ZPR1, APOE, ABCA1, PRRC2A, APOA5, TBL2, MCM8, NOTCH4, UGT1A1, C6orf47, HLA-DQA1, LPL, ADIPOQ, LOC157273, GC, PPT2, ICAM1, BAG6, TMEM150B, HSPA1L, HECTD4,
TNXB, NECTIN2, HLA-DQB2, GTF2H1, VWA7, RNF5, DOCK7, BUD13, TAP2, HMGCR, TCF7L2, MICB, GALNT2, HLA-DOB, ARAP1, PLTP, SLC44A4, HSPA1B, MADD, PYROXD2, IL6R, ACADS, ABO, CFB, CASR,
WHR1, SIK3, RAB3IL1, SUGP1, BTNL2, C2, ABCG8, MSH5, HNF4A, APOM, ICAM5, CMIP, PNPLA3, TTC39B, LPA, DDX39B, PCSK9, TF, SH2B3, SLC9A9, CDKAL1, FADS3, UIMC1, FUT2, PSKH1,
HFE, MLXIPL, ACADL, OPCML, NALF1, CPS1, ABCB11, HK1, POLR1HASP, RAB3GAP1, ELOVL2, KCNQ1, CRP, HPR, NTAN1, HPS5, RSPO3, NKAIN3, UGT1A4, LEPR, GCK, TIMP2, SERPINA1, MRPL4, ZNF664,
SYCP2L, TFAP2B, S1PR2, ADAMTS3, PAFAH1B2, PCIF1, APOC4, SYNE2, DSCAML1, SIDT2, PEPD, CSMD1, BAZ1B, RBMS2, GLIS3, FUT6, CYP4F2, PCSK7, GPN1, SELENBP1, GNL3, HPS1, SCD5, TNFSF13B, TMPRSS6,
CMTM8, PBRM1, IL2RA, OXR1, SPATA31H1, HELQ, PRIM1, BRSK1, ZNF512, OFCC1, ARL15, APOA1, PTPRD, COBLL1, DGKD, MUC1, GLS2, NR1H3, PTPN2, PLG, PLXNA4, SLC39A8, STK32B, GTF2IRD1, ERBIN,
ASH2L, NUTF2, CPT1A, ERBB3, LOC339622, PRKN, RBFOX1, DAGLA, RHBDL2, RORA, SLC30A8, DNM3, NELL1, RYR2, LIN28B, NRXN3, SPRYD4, RPS26, NCAN, CAMK2B, NLRP3, AGPAT1, KLHL14, ICAM3, SLIT3,
ARID1B, ZNF483, EDC4, APOC3, PDE10A, DCHS2, ATP6V0A2, PDE4A, LOC100507389, TRPM3, F2, MARCHF1, FAM107A, LPAL2, TRPS1, SGCZ, SMARCA4, TSEN2, CTNND2, KCTD10, TLK1, DNAH11, ACKR1, AGBL1, FSTL4,
ADCY5, FAM13A, NADSYN1, SLC22A1, AFF1, AQP9, SLCO1B1, NR1I3, ANKS1B, PPP4R3B, CSTA, MACROD2, KNG1, PCSK1, RXRG, NALCN, ITPR2, FUT8, FN3KRP, DOCK4, ST6GALNAC3, HMGA2, ARHGEF3, BCL7B, RAB6B,
SLC22A3, PDXDC1, PDSS2, MAEA, IGF2BP2, SKOR2, ZNF335, GRIK2, BDNF, HERPUD1, SBF2, KIAA1217, GIPR, CERT1, PDE4D, LOC100506403, ANK2, COL23A1, POLG, BACH2, PAK5, RYR3, TMEM229B, CERS4, ASIC2,
LY6G6C, TBX15, SKIC2, SHROOM3, GPANK1, SLC14A2, ADAMTS9-AS2, ANKRD28, CLEC16A, SERPINE1, LRP1B, KCNQ5, JMJD1C, TMEM132D, PPID, FNDC4, SLC44A3, ASTN2, ERBB4, SYNPR, DLG4, NPAS3, ZNF101, LCT, PTPRM,
FRMD4A, IGF2, PLA2R1, DLGAP1, USP40, DOCK6, MAGI2, HKDC1, DLG2, SORCS2, USH2A, IRF6, CAMK1D, SEMA5A, DAB1, EPHA6, FARP1, SLC22A2, TENM4, MAP2K5, WIPI1, ZBTB20, RNF152, SLC1A4, HLA-DQA2,
SNX17, NCOA5, LDHA, SMOC1, DPEP2, NCAM1, ST6GAL1, DOCK1, MICA, AOPEP, TEKT5, TENM2, KCNMA1, ABCG5, KIRREL3, BICD1, TSHZ2, ABI2, WWOX, ADRA1A, IGF1R, POLK, ZNRF3, KIF26B, BEST1,
LUZP2, SELE, PTPRG, CHST11, UTP25, LRRC4C, LARGE1, PTPRT, MIR31HG, CUX2, SCARB1, PCDH9, ALK, EHMT2, TDRD3, CCDC85A, TREM2, LDLRAD4, PKD2L1, UST, SLC12A3, FLT1, CTNNA2, SH2B1, PARD3B,
NOX4, CYP2R1, NTM, ARHGAP10, SRPRB, KLKB1, FTH1, NAV2, CTSH, COL27A1, LOC646736, GRIN3A, QPCTL, ANK1, MS4A3, BCAM, CLEC3B, DNER, GMIP, EFR3B, BMAL1, TRIM66, CNTN5, OASL, MSRA,
RBFOX3, SGSM2, IZUMO1, CTNNA3, TYK2, DSCAM, ATP10D, RNF150, CRTAC1, CACNA2D1, SPPL3, NUSAP1, GIT2, LMO7, F13A1, PINX1, EIF4A2, RBMS3, KSR2, GPAM, CNTN4, SEZ6L, ST3GAL1, FFAR4, EXO1,
SOX5, CNTNAP2, SLCO1B3, ACOXL, CNTN6, NLRP11, ATXN1, PRKCE, CELF2, RBM47, ADAM12, PRICKLE2, STAG1, PTPRN2, THOC5, MARCHF8, C12orf43, TPRG1, PLXDC2, PPCDC, ALG14, CCSER1, MTARC1, SAA1, ADAM10,
YKT6, RAVER1, MECOM, ITGA11, PBX4, TMEM14A, PABPC4, ANKS1A, FBXL17, PACRG, MKLN1, SLIT2, UBE2L3, KLF12, ADGRD1, SPOCK1, PVT1, KDSR, NAA25, LTBP1, GPC6, HCG18, CSMD3, DPYSL5, ABCA8,
DGKB, SHOC1, TBX5, ITPKB, CNTNAP5, TNNI3K, BABAM2, RAPH1, PCSK2, SLC17A1, SHISA6, WFS1, CTLA4, MAGI3, GPM6A, TRAF3IP2-AS1, MEGF11, MYO6, GRID1, COL19A1, CBLIF, STARD3, TOP1, ATXN2, INSR,
EXT1, CRTC1, COL4A1, SORBS2, SV2B, BDNF-AS, PDE3A, LINGO2, DHX38, GALNT18, R3HDM1, GAB2, FGF21, NRG3, MCM6, TTC7B, PAX5, MINDY2, ZNF568, PTPN9, RUNX1, TAGLN, AFF3, CUBN, C6orf15,
BRD2, TCF19, BEGAIN, HCP5, RFC5, BNC2, RPS6KA2, FARS2, CPEB3, RGS6, TRPM1, SNX29, MAGI1, CADPS, PLA2G4A, THSD4, MATN2, PALLD, SSBP3, LDHC, IST1, TAFA2, HPSE2, PKHD1, PKMYT1,
HIVEP2, PARVB, CACNA2D3, SHLD1, STAB1, COL13A1, HHAT, RELA, CARS1, SLCO3A1, PDE3B, CHN2, ANKDD1B, BCAS1, SETBP1, IRAK3, NEGR1, RBM6, CDC37, ABCA13, TSPAN5, MYO1E, ELMO1, UNC5C, PPM1H,
SHC4, BACE2, HOGA1, NRG1, CGNL1, RGS7, VPS37C, AGER, HNF1B, ABTB3, KCNQ3, NMU, ETS1, REEP3, CAMTA1, CLTCL1, CASC15, METAP1D, PALM2AKAP2, ANKRD31, KLHDC8B, RNPEP, RREB1, MRPL33, ALDH1L1-AS2,
NLRC5, MYH11, MACO1, MGAT5, GPSM3, PRMT7, IL1RAP, MYO16, TOM1, MAP3K4, ASZ1, PRAMEF12, SNX13, FHIT, WNK1, JAKMIP1, FOXN3, SLC39A11, NKAIN2, SLC8A1, FRMD3, ATG7, GPRC6A, KDM3B, TDRP,
PFKP, DAGLB, PCDHA9, SPOCK3, ALMS1, GRIK4, CDKN2B-AS1, OSBPL3, MBNL1, PHF21A, ADGRL3, LOC100294145, SYN3, REV3L, NPC1L1, CRY2, DLGAP2, SV2C, COL24A1, CLYBL, SRGAP1, EGFEM1P, KCNJ11, MGLL, IP6K3,
AKAP6, FMNL2, LPP, LYRM4, HLA-C, ST3GAL4, SHISA9, CDH4, HLA-B, FCRL3, TIAM1, MMAB, PON1, CD96, CCDC154, WDFY4, SLC25A1, TRPM6, KPNA3, CEP120, PATJ, ARHGEF7, ZFR2, CADM2, EEFSEC,
AKT3, RPLP0P2, DPP10, PTN, PTPN11, THSD7A, PAMR1, KIRREL1, KCNIP4, AGMO, LHPP, TP63, MDGA2, FBXL7, HECW1, SAMM50, DCC, RASGRP1, PSD3, MYOM3, MED27, BCAS3, PKD1L3, PHGDH, IFIH1,
CFAP299, NRXN1, PMFBP1, FBN2, TRIOBP, TAT, ADARB2, CADM1, SLC16A10, AMN1, NCKAP5, HAVCR1, ANO3, LDAH, FLOT1, CNTN3, ERI3, LRMDA, GARRE1, XKR6, LINC00536, SYNE3, KDM4C, SLC24A2, PEBP4,
PID1, LOC643542, AP1G1, GPC5, OLFM2, BANP, AGPAT4, JAZF1, PHLPP2, CD5, PSORS1C1, KANSL1L, KALRN, THADA, ESRRG, CD38, BCKDHB, GALNTL6, TMEM163, ISM1, FBLN5, SPATA17, PREX1, PNP, MVK,
FLJ46010, ZNF536, LVRN, GRK5, GALNT13, ADGRA2, ECE2, KLF7, LAMA1, ADCY3, FGF14, STARD13, CRYL1, PPP1R37, PLB1, PPM1K, THRB, SENP6, MARVELD3, CD6, SLC12A8, ZNF385B, SLC36A4, FAM135B, GRHL1,
CYP19A1, GRID2, SMARCA2, MYO10, CNTNAP4, MYH9, ABHD16A, FPR3, FLVCR2, TIMD4, SYT7, AVEN, RBKS, SLC12A1, CYP20A1, ESR1, LOC100287329, ZNF385D, POU5F1, N4BP2, TLE4, PIK3C2G, ROR1, RGS14, HDAC4,
IQCJ, PKNOX2, RUNX2, NOS1AP, MUC21, THSD7B, GP6, ATF6, NR3C2, CSMD2, KCNJ6, LOC100507053, NAV1, CRIM1, CEP128, PDGFC, BLTP1, VLDLR, APOA4, DPYD, RADIL, DIP2C, PLEKHA7, ANGPT2, SPARC,
GRM1, GSDMB, TBC1D9, WWC1, SDK1, RRN3, CERS6, NBEAL1, LOC100132529, MYO3B, SLC16A13, SLC2A2, WDR72, BBX, SOX7, DLC1, USP13, CHI3L2, MRPS17, WDR81, ACE, RPS11, GLIS1, SVIL, OTOF,
B4GALT4, TACR3, SIM1, NLGN1, RFK, KPNA1, SEC16B, LOXHD1, SPAG16, RNF39, LPAR1, NUP93, MCTP2, IL7R, VGLL4, GRIP1, GATAD2A, DAAM2, DTNA, HAO1, ZHX2, MIX23, SH3BP5, MPRIP, IMMP2L,
IGSF21, ITGA9, SLC8A3, BCL6B, ECT2L, MUCL3, LRRTM4, ADCY4, SLC12A4, MTCH2, SLC22A23, ZC3H4, AKR1C4, DOK7, PF4, ZNF821, GCNT1, ATXN1L, MAML2, KNOP1, GTF3C2, ROBO2, LOXL2, ATP11AUN, CFAP45,
EPHA8, CORIN, OLAH, MID1, PHLDB1, SETD2, LMBR1, GRM5, UVSSA, POC5, CAPN13, MYH15, ABCF1, FBXO32, ATXN7L1, SPINT4, PLEKHA6, KCNK16, DPF3, ADCY2, B3GALNT1, IQCH, FLJ32955, CARF, FRMD6,
HS6ST3, PRKCB, ELAVL2, SYT1, ATP2B2, NCKAP1L, FYB2, CTIF, HRH4, SKAP2, SORCS1, STIM2, USP1, MED13L, GRM7, DIRC3, SBNO1, SYT17, POU6F2, CA1, SNRPN, LRRC8C, CEACAM22P, MMP9, BMPR2,
DNAJB3P, PSORS1C3, EPB41L3, NMNAT2, SLC60A2, CCDC33, TMEM132B, MOXD1, CCDC88A, INPP4B, DNTTIP1, PLXNC1, ICA1, C8orf34, CYP24A1, GNAT2, RBM5, DYNC1H1, UNC13C, CPNE4, GABRA4, CACNA1C, SLC37A3, TIMELESS, EXD3,
SPTY2D1, SIRPG, TM4SF5, NUBP2, TCERG1L, GREB1, CDH18, POU2F3, TICRR, RASGEF1B, NR5A2, ZNF91, SCNN1A, FZD9, RBMS1, F3, SGF29, TGFB3, PCNX2, VWA2, ELP5, PDLIM5, WHRN, HTR4, MBOAT1,
RPTOR, DENND1A, CARD8, NBEA, NFATC3, SLC35D4, CA10, COL1A2, AGAP1, DPP4, ARHGEF6, NOX5, LOC100128028, SRPK2, ITPR1, SORBS1, RNF111, UBE3B, AP3S2, MET, SYN2, CCDC88C, PDZD2, SLC66A2, RAP1GDS1,
CEP350, WRN, PGS1, FOXP1, CD69, FRMD5, CP, CAPN3, CA12, TCF12, TAP1, ICA1L, KCNMB2, RNF43, APOC2, THBS1, DNAH2, ZFHX4, SGIP1, LYPD6B, NCAM2, GRB10, TGM4, CDH12, HDAC9,
EP400, CHD6, TNRC6B, RNFT1, PRPF31, MIP, PRKD2, NEDD4L, AUTS2, SULF1, PAPPA, AHNAK, TSHR, MAP7, CTNNBL1, DCLK1, CDC123, WDR12, ANTXR1, CYP2B7P, SLC38A12, TTC28, WDPCP, AASS, RNF44,
SLAMF1, SORL1, CACHD1, FAM162A, SAP30L, CENPM, ANO2, EML6, STAB2, ARGFX, ZNF804B, POLR1H, HLA-DPB1, SPECC1, MAP3K15, DDB2, TUBGCP6, TMOD1, ITGBL1, ADGRV1, MIR99AHG, LY6G5B, NKX2-1, SMG6, F12,
LCORL, LOC100128714, MLLT3, ATP2A1, VAV3, AP4B1, ADGRB3, PRR11, LINC02898, SASH1, TYR, PRKCQ, ITPR3, PSPH, HAPLN1, CPVL, PAX6-AS1, CYP4F11, DYNC1I1, CHL1, SFI1, ZNF695, FHOD3, PSRC1, EDIL3,
HMG20A, RFTN1, OTULINL, PRDM5, LMX1B, NTMT2, TTC4, MS4A6A, BHLHE22, EMSY, ATP10A, IFT43, LRBA, SPTB, TRIM31, SLIT1, SMYD3, ABCA4, PHTF2, PSMB8, TLE2, TFPT, ENOX1, MEG3, PRMT8,
BANK1, UMODL1, FRMPD1, TGFBR3, ARHGAP15, LOC643339, DNM2, AQP4-AS1, XXYLT1, NOD1, VCAN, GRIK1, NIBAN1, GABRB3, CCBE1, SGK1, TRIM40, CCND3, GABBR2, LRRC3B, PRKAR2B, DAPP1, ZFYVE28, ALPK1, LMNTD1,
MAST4, ANO10, CTCF, ABI3BP, FYN, LMX1A, PARP4, ROR2, CACNG2, ADD2, ST8SIA1, LOC343052, CCDC6, SERPINF2, BTG1, PLEKHG1, SRL, PDGFRL, GUCY1A2, DOCK8, CWC27, KCNAB1, PDE8A, QSOX1, SOX6,
LY6G6E, BAALC, COLEC12, LY86-AS1, TTC12, SLC6A12, PRC1, ZFAND3, FRK, GPSM1, KPTN, PITRM1, PLOD2, PRKG1, TPH2, NXPH1, RIMS2, FEZ2, MAD1L1, PRR16, CCN4, SHANK2, SAG, KLHL1, IFI16,
CALHM2, KCTD16, HCG23, ABCC8, PGM1, CD109, KCND3, CEP72, XYLT1, PRKAG2, PRKCH, CHLSN, FOXK1, SCARA5, ENTREP2, KCNN3, TTC32, VSIG10, VWDE, FMN2, ATG16L1, PPP1R18, SCN3B, BRD7, GPHN,
TRAPPC9, LDLRAD3, TJP2, RNF10, KIAA1671, VAV2, MAN2A1, NISCH, GSG1L, TGFBRAP1, PAK6, DHRS1, GRM8, OPRM1, SLC39A1, WARS2, PPP2R2C, TEK, SCG3, LCP1, AFAP1L1, CREB5, TMEM92, TNR, ATP13A5,
PKIB, GPATCH2, APOC1P1, FLJ45872, PLEKHS1, ERG, IQSEC1, LIMCH1, RAD51B, LRFN2, PHACTR2, ZNF626, FAN1, KCNK2, PTK2B, MUC22, EYA2, LEPROT, TCF4, SHISAL2A, CLVS1, IPCEF1, UBE2E2, SMARCAD1, GNG4,
SERPINA12, TOX, GABRB1, HPCAL1, SCUBE1, TRDN, SCFD2, PIEZO2, LRRC71, EPB41L4A, USP34, TAF15, MYL1, LINC00486, NAP1L1, GAD2, SARDH, STEAP1B, SAMD4A, CAMK2D, WLS, DYNC2H1, NTRK3, RALA, NEBL,
DHX33, FSIP1, ARHGAP24, ANKRD16, MTIF3, PLEC, YIPF5, TMEM108, ADGB, PRKCA, OSMR, CYP2U1, NEB, AKAP13, LRP8, ADSS2, IQGAP2, PDE1C, PARP9, CCDC27, CD226, TP53INP1, TYW1B, GATAD2B, SHROOM2,
FEM1C, SEMA3A, SPARCL1, STAT4, GLRA3, MIPEPP3, SCGN, TMEM131L, NIPSNAP3B, PTK7, MAML3, MDN1, ZNF71, SLC25A26, MYO1H, NPHP3-AS1, MYO9B, NAALADL2, CHODL, GABRG3, GRK3, ARHGAP26, TMEM120B, KLHL29, PCP4,
CFAP61, CLU, PTGFRN, RNFT2, SERPINA9, ZNF415, DNAH8, CC2D2A, ZFAT, LHFPL6, GRIA1, DAZAP1, MIR100HG, MTUS1, ARHGAP42, TBC1D22A, TLE1, ALCAM, DCP1B, DPT, MTSS1, CEP152, LOC100507144, ZFHX3, DAPK1,
LPAR3, SLC25A48, CXXC5, VARS2, BCAT1, LMO1, ZNF599, ZNF202, NSUN2, FRY, PIP4K2A, DMRT1, TSPAN2, STK32C, ABCC9, IGF2R, COL4A3, TBC1D1, SEMA6D, SYT6, CPEB4, IGF1, CCNQ, CSNK1G3, PHC1,
FAM117B, UBASH3A, RAF1, PACS1, DMGDH, GRIN2B, SLC66A1LP, ARHGEF10L, SLC7A2, SH3RF1, NAV3, IFNGR2, LRRC41, IKZF3, PCSK5, ITGB3, XDH, GCSAML, MPP7, KIF1C, NCALD, SH3BP4, MCTP1, EBF1, EYS,
ZDHHC21, UBTD1, MTUS2, SLC12A9, TNKS2, PRDM2, TACC2, TGFA, DNAH7, LDB2, SOBP, LAMC2, EXOC4, PTPRR, B4GALT6, KIF6, UNC13A, GRIA3, AFAP1, TH, TRIP6, KAZN, SCRN1, RRAS2, BRAF,
TNS3, SLC20A2, CAMK4, MLEC, WDR59, MTOR, SPTA1, C11orf65, ANGPTL8, ANKRD30A, STK33, ETV5, SRR, RPL3L, ATP12A, DST, ATXN7L3, CPLX2, YIPF1, GRAMD1B, CFAP77, NOVA2, KCNN2, SCARB2, EPHA3,
RAPGEF1, PLCB4, TINAG, TMPRSS15, VAT1L, CDKL1, FAH, COL9A1, TTC27, NOL4, ATL1, HHIP, AK8, ACER2, CD22, FERRY3, RPSAP52, HOXB5, RMST, BCO2, ADRB1, PDE8B, HCG9, MYO5B, PCYOX1,
NME8, SYBU, GALNT10, CELSR1, SPNS2, PTTG1, BICC1, TMEM45B, ILF3, ANKRD60, EVA1A, MYOM1, CNTN1, LOC100129345, ZDHHC19, SLC6A6, NFIB, MICOS10, DNAJC13, ALB, TTLL11, CDH23, ABCC4, COL4A2, CDH11,
KLHDC4, SUCLG2, C4orf50, CDA, MLIP, OR4X1, FCMR, GMDS, ERC1, STOX1, ARL5B, SYNPO, PDE11A, BMAL2, AKAP12, KCNB1, LINC00578, ASAP3, WTIP, CEP164, FAIM2, STK10, ABTB2, SPRED2, AARS2,
CAPSL, SRGAP3, ADAM23, MX2, SEPTIN11, EFCAB8, SEPTIN9, XRCC4, PIGR, PADI2, CUTC, ZNF521, KIF11, LOC284661, PDYN, ENPEP, RELCH, TRIM42, RABEP2, C1orf220, ABCC5, WDR64, INTS9, MYRIP, HLA-DPA1,
CDV3, ANKLE2, MRPS35, PIGN, EPB41L2, OR51B5, GOLGA5, PICALM, ASXL3, ZFC3H1, ANKRD40CL, GAB3, PNLIPRP2, TMEM181, DNAH6, LOC100289495, ADAMTSL1, CDH5, MDC1, EYA4, LNX1, ARHGAP22, SLC14A1, CMKLR2, TSPAN13,
TKTL1, ZNF600, SDC2, RFTN2, PRLR, IQGAP1, ABHD17C, EGFR, SFMBT2, EBF2, PHF20L1, LOC728755, RANBP3, ENDOD1, PRKDC, HCG26, STX8, MTHFD1L, SMYD2, EFCAB13, IL18, LINC00347, ABHD3, GSK3B, PPARA,
CLN8, UAP1, EPHA5, UNC119B, DRC8, VWF, PTPN5, LGI2, TBC1D14, RALYL, GLDN, GNA14, DMD, GPR39, RNF220, VIT, TUBGCP3, WDR86, CHST9, CYFIP1, MYO18B, LINC00550, ZNF365, TANC1, ITPRID1,
SLC44A5, OLFM1, RAB5C, TVP23C-CDRT4, PPFIA2, ORMDL1, UBASH3B, DYNC2I1, AMPH, MAPT, PHLDB2, LRRC32, IMPG1, SCN9A, FAM163A, KCNJ1, ENPP5, VIPR2, LINC01630, TRMT9B, ZBTB38, DDO, TSPAN18, KRT81, SLC26A9,
ZMIZ1, UBE2G2, B3GAT1, ITGA8, BBOX1, SLC39A10, CCDC122, SEPTIN14, STON1-GTF2A1L, LPGAT1, SPSB1, SPEF2, PTPRB, ZMAT4, TBC1D15, SAV1, ERC2, EPHX1, PROX2, LAMC1, FLJ39080, PTPRJ, LHX2, FBN3, CMTM6,
ANGPTL4, SGCG, ILKAP, EVI5, METTL25B, MSMO1, IL10, SLC35F4, PDE5A, DNAJC25, WDR70, HYDIN, SLC9B1, HS3ST4, SCAPER, FAM107B, MARCO, MYO1D, MSH6, PLA2G15, LY6G5C, PTCHD4, LOC100505710, HTT, TGIF1,
SLC35F1, ADAMTS17, DPCD, CABLES1, ATP6V0A4, LMBRD2, KLK14, LRP2, ARPP21, CSRNP3, PPARGC1A, RNF185, WDR5B, RGL1, NCK2, RAB31, DPYSL2, C5orf63, MYH16, ADGRL2, TNFSF18, GLI3, SYNE1, PLAA, SLCO1A2,
TNFRSF10B, NPRL3, IL24, LRFN5, MS4A14, CPEB1, GINS1, SORCS3, MMS22L, TSGA10, MRPL30, PRICKLE1, SYT9, PLA2G6, PCNX3, DPEP3, TSEN34, NUDT3, MATK, SDHAF4, ZZZ3, LIMK2, NETO1, RASGRF2, ZNF610,
GRHL2, OR51E1, SEC24D, PMPCA, CRACD, LOC100506869, GYPC, C3, EXOC6, ATXN10, NDST4, SPTSSB, RBBP5, IRAG2, POMC, DMXL2, PDCD6IP, SCN7A, RIMS1, NGDN, EXOC2, ABAT, MAP2K3, VTA1, ZBTB37,
MTMR2, SPTBN1, CDK5RAP1, TYSND1, MORC1, DUSP16, AOAH, SEMA5B, CDH9, DGKE, ADCY9, NOTCH2, CTSS, PXK, SYNDIG1, VPS26A, STK4, AGBL4, LTA, KCNT2, RIT2, QRICH2, FOCAD, UNQ6494, NDUFA11,
ATP9B, PPIL6, BBS9, GFRA1, SERPINC1, MBOAT7, PLCB1, ST14, LST1, ADCY8, ATP8A2, APBB1IP, SEMA3E, NEDD9, DRC1, PCDH15, SLC39A7, ASPH, BMP6, RASGEF1A, CARD9, CLEC2D, ARHGAP11A, ARFGEF1, TIMP3,
P3H2, LTA4H, CCDC3, LOC400706, EHHADH, ALDH18A1, LOC100506207, ARHGAP25, NCSTN, AP3B2, BANF2, MS4A4A, SLCO6A1, CHD9, LOC100505776, LOC440704, CDIN1, AMPD3, SHB, LOC100287290, TLR7, CHRNA3, GCH1, ZRANB2-DT, SRRT,
WASF1, CAMKMT, PLD5, CDC40, IRF4, AGBL2, SLC17A5, SNX25, YME1L1, DZANK1, EPCIP-AS1, KRI1, PCYT1A, RNF212, TBCA, PANK1, HCK, ARID5B, MMRN1, ELOVL6, TFR2, SNORD48, RIN2, ZSCAN23, IL1RAPL2,
CTTNBP2, RASGEF1C, PLAGL1, NEO1, TMEM187, MSH3, IGSF5, EXOSC2, MAST2, MSI2, COL22A1, TAFA1, PHF2P1, ZP1, ADAM29, LOC100132891, FSTL5, CYP4F3, TRIM5, TCOF1, CASZ1, CCDC77, CNGB1, MEIS2, OPN5,
LOC339166, C1QTNF6, PIP5K1B, KIF1B, MYT1L, HERC1, LOC100507195, CCR6, UGGT1, SUGCT, IPO8, PPARG, PLD1, CNIH3, ST6GALNAC2, FBXL22, RAI14, DCTN6, VSX2, SH3GL2, CRACDL, CYP4V2, SPTLC3, VPS13C, DNAH10,
IGFBP5, SLC67A1, FNTB, ZNF446, AAA1, UNC79, PHACTR3, OSBPL10, CTBP2, ST18, UGT1A5, KCNB2, CACNB4, LINC00290, COL26A1, FCER1A, MTMR9, CFAP91, ARHGAP31, FMN1, KCNIP1, LOC100506393, NOM1, ACTN2, RNF157,
SHPK, ATM, LRRN2, CFAP44, SLC9B2, PPP6R3, USP53, GDAP1L1, RAP1GAP, SMAD3, RABL3, AGPAT3, SNX7, GFOD2, CCK, UGT2B7, MOB3B, ABCG1, CCDC102B, NIN, NEK7, CCDC162P, PRIMPOL, AHI1-DT, NFASC,
PDGFD, FSD1L, NPAT, FREM2, RAPGEF5, REPS1, CNTLN, PIGH, PPM1L, BCL3, SLC7A1, FAM114A1, NPC1, CARMIL1, TBCE, MTCL2, NRP1, NOSTRIN, PARVA, GCC1, FANCF, CCR3, TSPEAR, CHCHD3, PCDHB2,
ETV1, GSTA4, ENPP3, MAP2, MTCL1, HLTF, TTC17, MSL3B, TAF4B, HBBP1, FGF12, ZBED8, RSU1, NOS1, NCOR2, SAMD13, CAMK2A, FOXO3, JAZF1-AS1, LOC100129620, IL2, C3orf85, ANKRD55, NFATC2, CHRM3,
CLIC5, NBAS, PPM1A, DARS2, ZSWIM3, IL22RA2, PDZRN3, MVB12B, GLCCI1, BEST3, ENPP6, TRA2A, PALD1, HPS4, TMEFF2, PRIM2, ZFP36L1, RPGRIP1L, CACNA1E, NFAM1, CALM2, FDFT1, LHFPL3, ACMSD, C16orf96,
LOC146513, PLA2G4C, BST1, GDAP1, TNNI3, LCAT, ZNF12, RICTOR, SLC29A3, PRM1, CRACR2A, SCN2B, LNPK, EGF, LRRN4, SSU72, TNFRSF11A, MGMT, EHBP1L1, IDE, BTBD1, CDC5L, LOC100130357, EIPR1, DTNB,
ANLN, IGSF9B, SIPA1L1, ANAPC4, FAT3, DAPL1, SLC4A1, AHI1, MAD2L2, AGXT2, C2CD4C, KMO, PPP1R12B, BMP2, CACNB2, NINJ1, SEPTIN4, ROPN1L, SLC7A10, NTSR1, TMEM266, TMEM154, MAP3K1, PPP2R3C, TEX12,
ACTR1A, HJURP, DHRS11, ZFPM2, PCAT4, BORCS8-MEF2B, DNAJA3, LOC100507258, RSPH1, CCDC169, MGAT1, TRAK1, DDC, SPMIP4, HHLA2, SLC1A2, EIF2AK4, RARRES1, CENPW, LINC01588, LOC100506532, SCG5, RIMS4, UBXN4, CLNS1A,
DDX60L, KLHL13, SLC38A8, SRSF10, KDM2B, ERCC4, WDR49, GLRX5, CSAD, MAPK15, DTX2P1-UPK3BP1-PMS2P11, MXD3, ALDH2, KCNH5, ALLC, TLCD4-RWDD3, LINC01621, RHOU, PVALB, TMC2, TMEM82, RTN4R, DCTD, TP73, NRF1,
GAS2, FGGY, TMEM178A, DENND3, ARPC2, IL1RN, AATF, BTBD8, TBC1D7, TMEM132C, CA13, VPS35L, QTMAN, MALRD1, GCLC, SPATA16, ZBTB16, MIR22HG, PDE4B, FAM177A1, TOMM7, CCR2, ZNF236, TSHZ1, NTRK2,
TRIM63, MYO5A, SELENON, EEPD1, RETN, CEP112, NUP153, PLGRKT, RPS6KB1, PKHD1L1, HMOX1, ADCYAP1, RHPN2, ADAD1, CRCT1, CACNA1D, CLSTN2, PKP2, CYP2E1, PPARD, POM121C, LOC284395, KBTBD11, CRACR2B, S100P,
PARD3, PTPN22, RSBN1, PHTF1, PEMT, PLEKHH2, SP140, CD2BP2, MGST3, PMS2P3, CLDN23, EIF4E3, PRPSAP2, TWF2, LOC100507002, SDK2, NTNG1, PLXNA2, TNS4, HECW2, BDH1, C11orf40, PUS7, TUBD1, TBC1D10B,
PLXND1, PIGZ, USP3, HTR7, KIAA1958, AKR1E2, KLHL42, NACC1, UBXN11, MYO15A, FBXO47, RARB, UBE3A, OTUD7B, LAYN, EHF, ACD, TM9SF2, LRRFIP1, PSAT1, TBXT, SLC28A3, MDFIC, MARCHF6, DEUP1,
ZBTB46, P3H3, DUSP29, KLHL36, ORC3, CBS, GTF2B, SLC35A1, NTN1, TFIP11, CLPTM1L, TCERG1, NTMT1, DARS1, ATP11B, SOS2, PTH1R, MYO3A, STON2, ACOT11, DDX4, CWF19L2, BPI, CCNJL, ANKRD36,
CREG2, ZNF615, TXN, DIRAS2, NPM2, LRRC17, HDAC7, ACBD7, TNRC6A, RHBG, PYGB, PMS1, CRYBG2, RANBP17, TSC2, CA8, SLC15A5, DSTYK, SLMAP, PPARGC1B, ACHE, SYK, PTCHD3, CCDC102A, SLC22A8,
HR, ZNF585B, SLC2A4, BRAT1, TPTE2P1, PANK4, PIWIL4, MRPL52, ASB18, ASAP2, FST, GPR151, RFC3, POGLUT3, SAMD4B, IRS2, ASAP1, ABLIM1, LRRC7, FAM209B, RHOT1, CACTIN, TRAPPC12, ANKAR, ECE1,
FCSK, CFAP95, TEX35, HMBOX1, LOC150935, CELA1, PKN3, BACH1, COX15, NDUFA8, EDEM3, TREX1, PI16, SLC6A1, KLHL32, ELAVL4, OAS3, KLHL31, STXBP6, POLD1, PILRB, LAMA2, SP110, IL10RA, CLPTM1,
TUBA3C, LOC100288798, SLC24A3, LMBRD1, GNLY, ALKBH5, NRIP1, LINC02389, CLIP4, CFDP1, LOC388813, SLC13A1, CACNG3, SRP68, MOV10L1, DTWD2, VPS13A, SLF2, B3GAT2, SEL1L3, PEX5L, NIPBL, ADORA3, PHYHIP, URGCP-MRPS24,
PCF11, HIGD1C, ANKH, FAM110A, TRUB2, ATP8B3, CR2, JDP2, TPRN, SLC25A2, TMPO, SAMD12, GCN1, AGAP3, HIVEP3, USP12, GBX1, CDH2, ANOS1, ZNF239, RGS17, E2F3, CD58, KMT2C, ENPP2,
IPMK, BAIAP2L1, TMED9, FHDC1, MRPS22, GHR, RASEF, NLRP8, ADAMTS14, SLC10A6, NCEH1, LEMD2, TTLL7, ARSB, PAX7, RAB17, SQOR, SLC6A5, ECT2, RPS14, HCN4, MYB, ODAD2, CHUK, LOC728323,
SAXO1, RSBN1L, CR1, PER3, MARCHF5, APP, ILRUN, C10orf90, DOCK5, CCDC13, STUM, FREM1, KDM8, FLJ33534, SMAD6, PUM3, OR5T3, RORB, ZNF470, MYCBPAP, TBXAS1, PLS1, METTL15, MYO1B, TCFL5,
RLN3, ACP7, CCDC69, TRPC4, CYB561D1, DHX57, SLC46A3, ADAMTS2, RBBP6, PLEKHG6, PLPPR5, FAM218A, SULT4A1, CD46, CUL9, BDP1, LMTK1, SERPING1, CEP85, LPIN2, CREBBP, PRR22, AMBP, MPHOSPH6, HOXB3,
PRDM16, RPL6, PREX2, RARS2, PRR14L, TRAFD1, CCDC92, HIGD1A, PNRC2, NUDT8, CAPZB, NDRG2, ZNF257, SUPV3L1, ZFAND6, DSG3, MIEF1, RP1L1, TMC1, MSRB3, GNAS, ECHDC1, FMO9P, ZNF608, PAX6

Gene list: disease of metabolism
A disease that involving errors in metabolic processes of building or degradation of molecules. (Human Disease Ontology, DOID_0014667)
Link: http://jjwanglab.org/gwasdb/gwasdb2/gwasdb2/go_trait/DOID:0014667
